Organism: Mus musculus
Source: miEAA, miRPathDB GO Biological process mature

microRNAs (2):
- mmu-miR-186-5p
- mmu-miR-142a-5p

microRNA set: negative regulation of hydrogen peroxide-induced cell death
